Term: Timothy syndrome
Species: Homo sapiens
Database: DISEASES (Jensen lab), knowledge channel; confidence from 1 to 5
Description: A syndrome characterized by cardiac, hand/foot, facial, and neurodevelopmental features that has material basis in heterozygous mutation in the CACNA1C gene on chromosome 12p13.33. The two forms are type 1 (classic) and type 2, a rare form that has material basis in mutations in a transcript variant of the CACNA1C gene.
Identifier: DOID:0060173
Synonyms: long QT syndrome with syndactyly; TS
Parent terms: is a autosomal dominant disease; is a syndactyly; is a autistic disorder; is a long QT syndrome

Genes annotated directly (1):
- CACNA1C (calcium voltage-gated channel subunit alpha1 C): confidence 5, MedlinePlus
